GO term: bile acid transmembrane transporter activity
Species: Xenopus laevis
Database: Gene Ontology annotations
Description: Enables the transfer of bile acid from one side of a membrane to the other. Bile acids are any of a group of steroid carboxylic acids occurring in bile, where they are present as the sodium salts of their amides with glycine or taurine.
Identifier: GO:0015125
Parent terms: is a carboxylic acid transmembrane transporter activity; is a lipid transmembrane transporter activity
Aspect: molecular function
Evidence codes: IEA electronic annotation

Genes annotated directly (1):
- abcb11.2.S (ATP binding cassette subfamily B member 11, gene 2 S homeolog): enables, IEA
